Disease: neurogenic scapuloperoneal syndrome, Kaeser type
Species: Homo sapiens
Database: GenCC gene-disease validity submissions
Identifier: MONDO:0008407

Genes (1):
- DES (desmin): supportive (autosomal dominant, Orphanet) PMID:17439987
